Organism: Aspergillus nidulans FGSC A4
Source: Gene Ontology annotations
Aspect: biological process
Evidence codes: IEA electronic annotation

Genes annotated directly: involved in, IEA (4):
- ANIA_00121 (hydroxymethylbilane synthase hemC)
- ANIA_10455 (uroporphyrinogen-III synthase HEM4)
- ANIA_01403 (porphobilinogen synthase HEM2)
- hemA (5-aminolevulinic acid synthase HemA)

Further genes annotated to more specific terms (8):
ANIA_02733 ANIA_04774 ANIA_06710 ANIA_07752 cox10 cox15 hem13 hem14

GO term: tetrapyrrole biosynthetic process
The chemical reactions and pathways leading to the formation of tetrapyrroles, natural pigments containing four pyrrole rings joined by one-carbon units linking position 2 of one pyrrole ring to position 5 of the next.
Identifier: GO:0033014
Synonyms: tetrapyrrole anabolism; tetrapyrrole biosynthesis; tetrapyrrole formation; tetrapyrrole synthesis
Parent terms: is a biosynthetic process; is a tetrapyrrole metabolic process
Child terms with annotated genes: porphyrin-containing compound biosynthetic process (12)
